Transcription factor: ZBTB20 (zinc finger and BTB domain containing 20)
Species: Homo sapiens
Database: ChEA3 tissue library, fibroblast
Content: genes co-expressed with the factor in samples of this tissue

Co-expressed genes (300):
CACNA1A, RSRC1, CD226, TRIM72, LRRC4C, SPATA4, LLNLF-187D8.1, RSKR, KLHL30, PDE11A, MOGAT3, ZDHHC15, U2AF1L4, GDPGP1, STK31, RP11-44M6.3, DNASE1, BTBD7P1, SPATA17, FBXL17, ZNF397, LANCL3, ZNF268, ZSWIM1, DPP6,
SLC26A4, SULT1A1, AMER3, HTATSF1P1, TTC39C, RP11-334E6.2, HNRNPA1P54, MARVELD3, SLITRK4, C16orf54, XKR4, PRCP, ARHGEF26, LYPD4, PLD5, ZC2HC1C, AC000367.1, RNF122, CFAP157, TNRC6B, PER2, MIA2, CADPS, RAB12, EMX2,
LRRC37A, TNFRSF25, PPIL6, RGS9, CACNA1D, CACNA1E, ZNF280B, ZNF333, SCUBE1, RP1-34L19.1, HNRNPA1P40, KCNJ3, TRIM41, LIPH, STRIP2, PPM1N, SHROOM1, EFR3B, ZNG1E, SUZ12P1, PGBD4, TIPE1, GPR83, ARID3A, GJD2,
ZNF891, PCDH17, RP5-994D16.11, BCDIN3D, DCUN1D3, HMGN1P14, MTHFD2P1, NOG, PIGX, HIF3A, IL5RA, ERBB3, PIAS2, CNR2, TIMM50, GPLD1, PCDHB1, MRPS23, FAM184B, CNKSR2, HOMER2, SHOX, RP11-111M22.2, ZNF578, ZNF652,
RP11-451G4.2, ZNF320, USF1, LMO3, ZNF527, ZNF385D, FGF12, RP11-503N18.5, KLHL33, RHD, ADNP, LTB4R, KIAA1210, RBM22P2, GPR35, AC091493.1, MIX23, RBFOX3, DAAM1, KCNJ15, CDKL1, KCNMB1, SLC35F1, SFI1, FILIP1,
ZNF414, CRPPA, TOX4, SCYL3, SLITRK1, RP11-113I24.1, BPNT1, CD3G, CTD-2299E8.1, RRN3P3, PCNX2, FFAR2, RAB2B, MMACHC, MPZL3, BAP1, SLC29A4, ITPRIPL1, EEF1A1P31, CCNL1, ANKRD13D, DAW1, SLC25A48, NEK5, CELF4,
SLITRK5, OR7E126P, ZNF66, RPS3AP46, SDC3, BTN3A2, SLC3A1, MGAT4C, SAMD12, FAM234B, COMMD4, METTL16, STARD9, PTAFR, RPSAP48, EYA1, ZNF570, ZNF70, STAG2, DR1, RP11-93O17.2, SP110, UBTFL9, GRM3, FMR1,
SCN2B, MDGA2, KHDRBS2, EFCAB11, GPATCH2, GPALPP1, PTGIR, ALG14, SLC60A2P1, PCDH9, FCGR2A, RP11-154D6.2, HDHD3, ZNF546, RIPOR2, SSH1, BTBD9, MS4A2, GCNT3, FOXP2, BROX, CCR4, ELAVL3, FAM110B, ACSF3,
RP4-569D19.5, ITGAX, LGI1, MS4A10, TNIP3, MYH7B, SYT14, ADH6, HLA-DQA1, PDZD7, KSR2, SLC41A2, TNFRSF13C, DENND4A, NOX4, ZNF506, HEPACAM, TRIM38, KLLN, RAD52, POU2F3, NPAS3, ZYG11A, CASZ1, PLEKHA3,
PPARA, KXD1, CCDC180, ZNF26, MAST4, RREB1, DCLRE1C, HAUS5, RP11-38O23.4, VRK3, NOL4, STXBP4, EMP2, LIN52, FAM76A, GRIN2A, CAMK2B, C10orf67, SERAC1, MYOG, COL19A1, GPR85, DOK2, PRRT2, KBTBD7,
SLC36A2, INTS6, METTL2A, DNMT3A, NKX3-1, VAMP2, NIFKP4, SRSF4, FGF18, MEMO1, RHOXF2B, ZNF483, FGF8, CCNC, SLC30A7, SRGAP2B, PAX1, CELF5, SIX3, UBTFL11, RP3-455H14.1, FBXO48, RBM23, NOCT, PDGFA,
GPR157, TMEM68, ACVR2A, DLX6, ABCD4, PRKN, FAM124A, ZBTB25, RP11-43P5.1, CEP152, PHC3, GABBR2, BCORP1, MON1B, THRB, CT55, MIR1915HG, GCM1, H2BC26, BMPR1B, TMEM144, SKIDA1, PEAK3, CADM2, MAFF
